Organism: Xenopus tropicalis
Source: Gene Ontology annotations
Aspect: biological process
Evidence codes: IBA biological aspect of ancestor; IEA electronic annotation

Genes annotated directly: acts upstream of or within, IEA (37):
asic1 asic2 asic4 asic5 atp1b1 atp1b2 atp1b3 atp1b4 atp4b commd3 LOC100497753 LOC101731449 LOC116408890 LOC116411522 scn1a scn1b scn2a scn3a scn3b scn4a scn5a scn8a scnn1a scnn1b scnn1d
scnn1g scnn1gl slc9a1 slc9a2 slc9a2l slc9a3 slc9a4 slc9a5 slc9a6 slc9a7 slc9a8 slc9a9

Genes annotated directly: involved in, IBA (7):
slc13a4l, slc5a5, LOC100488353, slc5a6, slc13a1, slc5a8, slc5a12

Further genes annotated to more specific terms (39):
- atp12al (ATPase, H+/k+ transporting, nongastric, alpha polypeptide like)
- atp1a1 (ATPase Na+/K+ transporting subunit alpha 1)
- atp1a2 (ATPase, Na+/K+ transporting, alpha 2 polypeptide)
- atp1a3 (ATPase, Na+/K+ transporting, alpha 3 polypeptide)
- atp4a (ATPase H+/K+ transporting subunit alpha)
- hcn1 (hyperpolarization activated cyclic nucleotide gated potassium channel 1)
- hcn2 (hyperpolarization activated cyclic nucleotide gated potassium channel 2)
- hcn4 (hyperpolarization activated cyclic nucleotide gated potassium channel 4)
- LOC100487899
- lyl1 (lymphoblastic leukemia associated hematopoiesis regulator 1)
- nalcn
- slc12a1 (solute carrier family 12 member 1)
- slc12a2 (solute carrier family 12 member 2)
- slc12a3 (solute carrier family 12 member 3)
- slc12a3l (solute carrier family 12 member 3 like)
- slc16a1-like (solute carrier family 6 (neurotransmitter transporter), member 1-like)
- slc6a11 (solute carrier family 6 member 11)
- slc6a12 (solute carrier family 6 (neurotransmitter transporter), member 12)
- slc6a14 (solute carrier family 6 member 14, gene 1)
- slc6a14.2 (solute carrier family 6 member 14, gene 2)
- slc6a15 (solute carrier family 6 (neutral amino acid transporter), member 15)
- slc6a16 (solute carrier family 6 member 16)
- slc6a17 (solute carrier family 6 member 17)
- slc6a19 (solute carrier family 6 (neutral amino acid transporter), member 19)
- slc6a2 (solute carrier family 6 member 2)
- slc6a20 (solute carrier family 6 (proline IMINO transporter), member 20)
- slc6a3 (solute carrier family 6 (neurotransmitter transporter), member 3)
- slc6a4 (solute carrier family 6 (neurotransmitter transporter), member 4)
- slc6a5 (solute carrier family 6 member 5)
- slc6a6 (solute carrier family 6 member 6)
- slc6a7 (solute carrier family 6 member 7)
- slc6a7l (solute carrier family 6 member 7 like)
- slc6a8 (solute carrier family 6 member 8)
- slc6a8l (solute carrier family 6 (neurotransmitter transporter), member 8 like)
- slc6a9 (solute carrier family 6 member 9)
- slc8a1
- slc8a2 (solute carrier family 8 member A2)
- slc8a3
- XB5944457

GO term: sodium ion transport
The directed movement of sodium ions (Na+) into, out of or within a cell, or between cells, by means of some agent such as a transporter or pore.
Identifier: GO:0006814
Synonyms: sodium transport
Parent terms: is a metal ion transport
Child terms with annotated genes: sodium ion transmembrane transport (71)
